Set: HEMATOPOIETIC CELL
Species: Homo sapiens
Database: Enrichr library TISSUES Experimental 2025
Set type: genes or proteins expressed in a tissue or cell type
Resource: https://tissues.jensenlab.org/Search

Genes (1938):
HSP90AA1, MIDN, MYBBP1A, ARHGAP1, PRR5, LY96, ARV1, HSPA9, VAC14, PRPF3, ATP5PO, EIF3M, TNPO1, PSTPIP1, SERBP1, PPP2R5B, CYFIP2, PSMD2, CALD1, CD163, INSIG1, VARS2, DHX16, CXCL10, RAN,
ZNF622, KRT27, ARHGEF6, PNPLA8, FEZ2, ZC3H4, NELFE, H2BC13, TUBA1B, WNT8B, MYH11, ALAS2, PARP4, NCR3, ARPC1A, BAG1, NCF4, CNOT1, CDC73, ILF3, ERP44, KRT15, HLA-C, SHLD2, RTL6,
C8B, DRC2, HNRNPL, ATP11A, ABHD16A, RPN1, LTBR, AKR1A1, PSMD1, KLHL9, SMARCA5, DLGAP5, DHRS7, OSBPL8, CKMT1B, ZC3H18, SERPINB6, SEC61A2, KRT32, ADIPOR2, FAM120A, NUP210L, SYNCRIP, PUM3, BTBD6,
STAT3, MYLIP, YWHAQ, PPP1R12C, ZFHX2, FAM149B1, RPS2, SERPINC1, DSG1, DDX17, PAXX, CALR, ALDOB, CAPZB, CYSTM1, KCNN4, UBXN11, GIMAP6, FOS, RCCD1, BIN1, HLA-E, PTPN12, STAG2, NOLC1,
DYNC1I1, PACSIN2, NCF1, RBM12B, IQGAP2, STK10, KLF1, NONO, SEPTIN7, MACF1, FRAT2, ARPC5, UCK2, RPL19, FKBP15, SLC25A39, COPB1, TEX19, PIGB, TRIM10, ATP1B2, GRINA, CRYBG1, SARNP, MDGA1,
SLC43A3, HMBS, MAT2B, F7, RACK1, SUB1, KIF11, HSPD1, FGA, CHST12, AP1G1, NUP188, MX1, ARAP1, MINPP1, SAFB2, LMAN1, LAPTM5, SPAG5, NOTCH2NLB, LRRC57, RAB27A, ITGAM, OSGIN2, SRP72,
C1R, CD52, IER5, WBP2NL, KHSRP, PAGE3, FARSB, POTEH, CSF2RB, ATP6V0A4, XPO7, PLS3, PGK1, HNRNPH2, ITCH, ITGA2B, LRRN3, PSMB2, ATP5PB, GABPA, TARS1, SPCS2, LCP2, RBM27, NARS1,
TUBA3D, NDUFV3, DERA, EIF2S3B, CHFR, NDFIP1, PRR13, VDAC3, TRRAP, SWAP70, PGK2, ST13, PDLIM1, PRDX2, CPT2, PLPP6, KLRC2, MRFAP1L1, H1-3, ALAS1, AURKA, DOCK6, CIBAR1, USP38, JUP,
INKA1, SEPTIN6, RHOC, CNN2, KIF16B, TKT, MYCBP2, SQOR, ANAPC11, EEF1A1, TUBB2B, HDAC2, PRAM1, POTEB3, CANX, LMNA, ZMYM5, RNF139, SCLY, HNRNPA1L2, CROCC2, ALDH4A1, ARHGEF7, RPS15A, PLEKHB2,
CDK11A, IGF2R, CDKN3, PSMD4, ARHGEF3, NDUFV1, DEK, MINDY4, RSF1, PPIA, PRRC2A, SPTBN2, SUCLG1, SMCO4, RPS5, PRDX4, GRK3, APEH, PRPSAP2, CKMT2, TFIP11, VCP, PRSS23, LRP10, C4B,
KRT78, RBBP5, RPL6, SLC39A6, PIGP, A2M, RNF17, CTBP2, PPP1R15A, WRNIP1, KLRB1, PARP10, EVL, MTCH2, XPC, POTEC, ATRN, DNASE1, ATM, BBS2, NOC2L, ZRANB1, ZBED5, RCBTB2, RBFOX2,
ADAR, H2BC4, BCAP31, TTBK1, PEBP1, RNF4, AMPH, AKAP9, CUL4A, CPSF7, CCT3, CFAP52, KPNB1, NUF2, CSK, CDCA4, VPS39, DDB1, NR6A1, AP1B1, RNPEP, NFKBID, H2BC12, STAT5B, KRT19,
HGS, ASCC3, NAB2, SLC40A1, EIF4H, S100A5, RPS7, EIF3G, TWF2, GSTM2, NIPSNAP3B, SOAT2, ZNF512, KRT7, SARS1, MICB, UQCRC1, NEMF, ZAP70, CRAMP1, IMPA1, ZNF595, PDIA2, OXSR1, IKBKE,
TAF15, PITPNB, GZMA, RPL3, GOLT1A, CFL2, AP2M1, RBM17, GARS1, CTSS, HOOK3, PSMB3, AXIN1, NUDT21, USP47, IFI16, DHX15, CAP1, MCCC1, LSAMP, CCND3, BMAL2, ERAP2, ARMCX6, XPO4,
RPS18, PSMC4, SELENOT, VSIG2, VIRMA, DAZAP2, KMO, SLC25A20, SLFN5, RPL8, GMPS, GBE1, ANXA3, SYK, TERF2IP, GNL1, AHSA1, ECH1, BHLHE40, IKZF2, NOP58, RBM25, GOLGA1, ANAPC13, RPL23A,
KMT5C, NHERF1, NUB1, RPUSD3, EHD3, CHST2, H1-1, TAC4, FLT3LG, CCDC6, PNN, SNAP23, LPXN, ESYT1, CBX1, EPB41L1, NME4, CCDC149, PCED1B, AURKB, RAP1GDS1, VPS50, PURB, GIMAP1-GIMAP5, KLRF1,
ARHGDIB, PIM2, RPS6KA3, IMMT, BCLAF1, NAPRT, CCDC182, KRT76, FUBP1, MARCHF8, AATF, UQCRC2, NOP56, ARHGEF1, CCL22, COPG2, AP2A2, SART1, PSMC1, SEPTIN9, ARHGAP17, NGRN, CWF19L1, GBP2, PCLAF,
ARL6IP1, SEC24C, RPS13, P4HA1, CLEC7A, NAIP, POTEM, MMS19, RALGPS2, INTS1, FGB, ARL6IP5, PHAX, TK1, NDUFS2, SLC9A4, FAM193B, MYOM2, PTPN2, VSTM4, ITIH1, PRR30, PAICS, KRT38, BICD1,
PLEKHG6, MACROH2A1, SAMD9, ASNS, COL6A6, KHDRBS1, SCYL1, HIP1, PP2D1, BCAS2, C4A, AHCYL2, BEX3, STK38, AHNAK2, DHFR2, SLC31A2, NCAPG2, OSTF1, SFXN1, NRM, KRT3, CDKN1C, AP2B1, ACSL4,
GOT2, HNRNPK, CEP250, GPSM3, LY75-CD302, STOM, GCN1, KRT77, SEC14L2, PLEKHJ1, ACSF3, RAD52, IST1, ITGAE, PMP22, MANF, PSMA2, EIF2AK1, LMO2, MYRF, MXRA7, SLC25A3, NXF3, PLCG2, ANXA1,
PPA1, LAPTM4A, GABBR1, PARK7, SERTAD2, RPS6KA1, CD83, PRICKLE4, SINHCAF, METTL26, ECHS1, PDPR, FMNL3, ARHGAP24, SERPINB1, RFTN1, TUBB8B, CTCF, TMEM63B, GNAO1, EIF4A1, AMPD2, MYLK, CKS1B, RPS27A,
CYRIB, NT5DC2, CRNKL1, TREM1, FKBP4, STRN, CRACD, BTG3, LDHAL6B, GTF3C1, GIMAP8, TFR2, ESCO2, GCH1, RACGAP1, LZTFL1, SMCHD1, PLCXD1, TRAPPC8, PRDX5, PDCD10, ZNF32, TXNRD1, IL2RG, PSMB1,
UBE2S, COPB2, RPS12, TPM4, CLCN3, ADD3, FAM111B, XRCC6, PNRC1, NDUFA9, LAP3, CNTROB, KLRK1, CDV3, PTGER2, SKIC2, PYGM, EML3, ARID4A, H1-10, BIRC6, PPP1R15B, GIMAP1, RAB8A, SLC6A8,
KRT33B, ZDHHC7, CLEC1B, MKRN1, PDXDC1, DNAJB5, PLEKHA7, BIRC5, PRKACG, MCL1, TRIM25, YWHAG, TIMP2, UBB, HDAC3, TLN1, ESR2, PHB2, CCT6B, IFIT1B, DDI1, RECQL, ANXA5, MUSK, SIN3A,
PAPLN, VPS35, FAM169A, CC2D1A, MDN1, ITSN2, MOAP1, OLA1, KPNA3, KLF10, CHD4, RGPD4, CTSE, DNMT1, GMNN, ABHD10, KRT31, TBC1D10C, TNNI3, CTSW, HARS1, SACK1D, AZIN1, SEPTIN10, CYTIP,
MAP7D1, ITM2B, UBA1, PAPOLB, DDX46, PSMC2, RBMXL1, SRSF2, KRT17, RAB23, SAMD11, AIMP1, CTSD, MAP4K1, YPEL1, TUBA1A, LEMD2, SMARCE1, LSP1, EFS, CCDC88A, NDUFB10, MICAL3, HSPA8, PFKM,
RHNO1, RGPD3, ACTG1, ST6GALNAC4, ADCY1, NDUFB4, APPL1, HSPA1L, GLYAT, TEX47, IFI44L, EXOC8, XRCC5, CX3CR1, BRDT, IDH2, VASP, ARFGAP3, HADH, SKAP2, TMEM204, ACTR3, IL18BP, CARNS1, CARS1,
ARHGEF28, P4HB, APOBR, H2BC9, CCL4, HBQ1, NFKB1, RBBP8, GZMB, RIPOR2, DSG2, EIF2S3, PDCD6IP, NUP160, PFKP, TTC14, IGSF10, MND1, VPS18, PDIA6, AKTIP, MYH10, ASH2L, CORO6, IARS2,
TCERG1, AKIRIN2, PZP, ACTN2, KDM1A, KLF4, FGD3, MMAA, SEMA4B, CCDC85B, CD1D, APOB, IL32, WARS1, PBK, PMAIP1, RPS8, PJVK, HKDC1, LRRC47, RASGRP1, EIF4G2, CAVIN2, DEF6, SRRT,
RPS6KA6, PRKCD, PLD5, YARS1, H2AC14, ATP10A, MCM5, HNRNPAB, CRKL, NDUFS3, SLC7A1, ROCK1, RNF44, MKNK2, METTL3, GRHPR, TACC1, PTPN6, LCA5, ALDOC, ZW10, CNDP2, RANGAP1, ARHGAP44, BFSP1,
TMPRSS4, CACNA1E, SLC6A17, H2BC18, EIF4A3, TRIP12, VOPP1, SAMM50, MXI1, NAP1L4, CBX3, PRPF19, SEC31A, SEMA4A, RAP1GAP, SUPV3L1, KRT74, CRISPLD2, LIMS4, PPP1CA, FHL2, RPS3, TMEM127, YWHAE, TRIM29,
HNRNPU, MTDH, IDH1, MED12L, DKC1, C5, EIF3L, MAP2K2, LDHC, PPIB, CNIH1, OXCT2, NES, SLC38A2, TUFM, XPO1, PFKL, VCL, CSF3R, PGM1, MAN2B1, NCKAP1L, PPP6R3, AGPAT5, CENPU,
COPRS, ATP6V1A, ADA2, U2SURP, CDC25B, BTBD1, RNF125, ZFC3H1, RTRAF, POU2AF1, GAREM2, EIF3F, ATP5F1A, ZNF33A, PITPNM1, PLEK, RAPGEF1, RAD23A, NAGK, ADNP, MIDEAS, DUSP2, PDCD7, EEA1, RAB11FIP3,
POMP, CUL3, SPOCK2, EPRS1, EHD2, SLAMF7, IL16, PMPCB, PREX1, ATP5PD, FKBP3, CERKL, IFNGR2, LRCH4, GRTP1, DNM2, TLR9, DUSP6, FASTKD1, EIF4A2, HSPA5, PRKACB, NRDC, ALDH9A1, SH3BGRL,
MOGS, SGSH, PFAS, PFKFB2, WWP1, CENPM, MBOAT2, PLEKHO1, ARHGEF2, GTPBP4, HNRNPDL, ABRAXAS2, H2BC17, ARHGAP25, ETFA, WBP1L, PGRMC2, STXBP2, SEMA5B, ZC3H11A, KMT2D, RPL10A, PIK3AP1, PLIN3, RCSD1,
ENO2, AK2, MAP7, SH3GLB1, SLC25A21, KRT16, NOMO2, ASAH1, BIN2, FNBP1, CKAP4, LSMEM2, FLNA, HSPA4, IL6ST, CKAP5, ACTR1B, DCPS, UROS, GFPT1, FLNC, ANXA6, ATXN10, SIX5, RPL13A,
CAPRIN2, SON, H1-4, SF3A1, COBLL1, UBA2, PPP2CB, TBK1, ABCF1, CCNB1, SDHB, S100A8, GC, EEF1A2, ALDH16A1, GPR65, RGPD5, TES, DDOST, DDX24, MTHFD2, TSNAX, IL18RAP, NPM1, STRBP,
IFFO1, DUSP14, GAPDHS, CDCA5, ENOSF1, GALK1, THOC2, H2BC14, CPSF6, ANKRD49, TMEM59, TPX2, ITPR2, SLC9A1, ARVCF, ABI3, GIMAP7, USH2A, NIT2, FLOT1, PPT2, EIF4G1, SP140L, GLRX3, TOMM70,
TRIAP1, DIS3, ICAM3, ZFP36, MANBA, GYPE, SF3B1, CD19, PLAAT4, ANKRD13D, SNRNP40, LBR, RAB11A, TNFRSF10B, TCFL5, ZNF559, TSG101, ARHGAP4, AKNA, LONP1, PSMC5, XAB2, PPIAL4G, FNBP4, CSDE1,
KRT5, ANKFY1, GDAP1L1, HSPA12B, CCDC124, DOCK8, SLC48A1, OXCT1, LMNB1, ACAP2, CCT7, MLF2, H1-6, BRD4, TEX35, IKZF4, TAGLN3, USP48, AUTS2, TOP2A, GFPT2, NPLOC4, HSPA1B, MAD1L1, RAD21,
AQP9, RASAL3, SAE1, KRT12, CIMIP2A, C3, DTX4, SLFN11, DDX4, RRP12, CLEC10A, RGS2, GATA1, VPS51, PPP4R2, HNRNPA0, ITIH3, ARCN1, RPLP0, FBXO34, FGG, SRSF1, AFTPH, TMEM43, TBC1D9B,
CMPK1, TPR, KRT26, HSPA6, DNM3, RPS19, SFPQ, RSAD2, DPPA2, ZC3H15, ATP5F1B, GDI2, NSD2, BTK, RGPD8, TMPRSS13, AARS1, SPI1, DMD, DNTTIP2, H2AC12, MEX3C, RTCB, SMC4, HYOU1,
CKS2, NKTR, PSMA4, PDS5B, RPS6KA2, PRC1, UNC50, PPA2, YTHDC1, ADD1, KPRP, IGF2BP3, CD74, HPX, PCDH18, CC2D1B, RHCE, PSD4, YWHAH, CAPZA2, GAPVD1, YJU2B, HEXB, WDR81, NDOR1,
CD22, GMIP, SNRNP25, AFF1, ZNF638, ATP6V0E1, TRNT1, KRT14, USP7, ACLY, PARP8, NAP1L1, SGSM2, LTF, DGKA, PDZK1IP1, PILRB, RNF213, APMAP, CHAMP1, COQ2, PARP1, CREB3L3, APOE, NUP93,
CAB39, TMEM176A, MMRN1, HPGDS, DHRSX, ZNF692, EBI3, MARCHF7, DOCK2, PRRC2C, TMED4, SPATA17, ARPC5L, CHMP2A, RRAGC, EIF3E, RPL18A, UBE2I, PPM1G, HDAC1, LAS1L, AMMECR1, HCLS1, TNFSF10, HNRNPUL1,
GNAI2, ARHGAP15, NAMPT, ATP7A, STIP1, ZFAND5, PNMA1, PALM2AKAP2, CAPRIN1, AP1M1, ALDH18A1, PACSIN1, FURIN, CDC20, PTGER4, INTS4, KRT84, ACTBL2, LTA4H, SERTAD1, BASP1, SYNE3, PLCXD2, IGFBP7, SUPT16H,
PRKAA2, KAT2B, GZMK, USP9X, SF3B3, WIPF1, ADH5, DTX3L, BTG2, GNS, CCT5, PRPF40A, FYRD1, TLL2, PRELID1, RPL4, IRF7, PSMC3, SCAND3, TRIM28, ATP6V0B, PKM, ERO1B, ELMO1, G3BP2,
CAPZA1, HP1BP3, VIM, CCL3, GATA3, AMPD1, XPOT, DDX39A, POLR3H, TFDP1, COX4I1, STAT6, GALNT9, CTDSP2, HADHA, RPL12, POTEI, NUSAP1, VWA8, ESYT2, TMED9, EIF3B, UGP2, KRT6C, PTPRC,
PSMC6, BOD1, TBCD, SLC22A4, PPP2R1A, CCDC92, NFE2L1, SAFB, SPATA9, LRRC8A, H2BC1, SERP1, RGPD2, TPD52L1, LRRC40, LYZ, AHCY, TMEM131L, DDX5, NELFCD, XKR8, KEL, KIF7, FANCL, WDR13,
AGO1, TMED10, GOLGA2, EPB41L2, NUP153, PPP1R9A, TTC3, EPB41L5, CDK5RAP3, MYO1D, PCNA, ANXA2, FEN1, MPO, ACTN4, PLG, WASHC4, APOA1, AP1M2, GSTO1, POTEB, STAT5A, DPM2, ITGB2, CEP170B,
DHRS3, CHAC2, SUN2, PRDX1, CLTC, TBXAS1, COQ10A, KRT18, AEBP1, CRLF3, PSME2, LTA, EPS15, FBXL5, ERP29, PTGDR, TOP1, QPCT, KRT4, HEMGN, EEFSEC, APEX1, FAM156B, ACTL6B, KRT28,
H1-5, SEC61A1, SNRNP48, KRT8, PCMT1, APPL2, POGZ, LRPPRC, JAK1, SEMA4D, RPL9, PDXP, PRKCH, EXOC5, HDGF, RNF31, STK26, GFI1B, RPL11, TEDC1, WSB1, MFAP3, ANP32B, MTA2, CYTH3,
NSRP1, CKMT1A, TMT1B, ABCG2, CELF6, DDX25, KRT6B, PHB1, RHAG, ANXA4, EPS15L1, IFIT5, TRIO, RFC4, ARHGAP18, KIF23, ADIPOR1, MNDA, RPSA, CTNNAL1, DDX6, KRT72, EIF2S1, TMEM248, WDFY4,
SMARCA1, GSN, WDR54, RNF20, RBM5, SNRNP70, AP2A1, ANXA11, TSPAN5, HNRNPF, HSPA1A, GLOD4, HNRNPR, ACAP1, DNAJB1, MYO15A, DARS2, TAGLN2, BUB1B, PRKAR2B, FUS, SH3BP1, CSE1L, TLR2, IER2,
CORO1C, ALOX5, TSNAXIP1, HADHB, XCL1, KRT36, TUBB6, GFAP, FRAT1, SLFN13, SRRM2, STMN3, STAT4, MYBL2, SIAH2, KRT9, SRCAP, CAPN12, SLC3A2, TOB1, BANK1, CFAP57, GUSB, TUBA3E, CYP20A1,
FYB1, ARRB2, PABPC5, TBC1D5, CKAP2, SELENBP1, HIPK1, CYFIP1, DSTN, CDK1, FABP5, AKR1B1, DENND5A, NDUFA10, INPP5D, NAA25, PSME1, SYCP2, EIF3D, ADAM10, ACO1, CCAR1, COPG1, G0S2, TRAPPC5,
IDH3G, TCIRG1, EHD4, PCM1, RPS3A, ATOSA, DDIT4, SH3KBP1, PPIH, GDI1, SNRPA1, LYSMD4, CACNA2D3, NUP50, GLYR1, PGAP2, SASH3, PRKG2, NAT16, GOLGA3, MDH2, CNN3, CTBP1, SNN, SART3,
DYNC1I2, PSMD6, GTF2H5, HTATSF1, KRT2, RALGPS1, ATP2B3, ZWINT, CYTH1, COPA, PSMD3, SMC1A, XBP1, PAPOLA, NOP2, LRPAP1, PCK2, CP, RBL2, ECM2, ADRB2, CAMSAP1, GCC1, RPL5, CCT8,
EGFL8, RNF41, SF1, ZNF786, RPL36A, ATG4A, FGF3, FNIP1, CTSL, KHDRBS3, ATRAID, NASP, BUB3, AHSP, MCCD1, NAT10, RNF40, CORO1A, THOC1, UHMK1, WBP11, TKFC, P4HTM, IL7R, GCLC,
NELL2, PPP3CB, RASAL2, GIMAP2, SRPRB, XRN2, TYMS, P3H2, KLHDC2, PPP1R21, DHX9, RFX5, TRAF3IP3, MYO10, ARHGAP21, HNRNPM, NHERF4, UBE2C, HNRNPA2B1, GADD45A, GTF2I, DARS1, KDM2A, RBIS, RBMX,
SDF4, TSPO2, DNAJB4, SLC9A2, MCM6, GINM1, HIF1A, GCC2, CEBPZ, NOMO3, NIPSNAP1, ACTR2, COTL1, PCMTD2, VPS26A, MCRIP2, ITPRIP, EIF5, KRT79, KRT25, HSP90B1, EIF3A, APOA4, UBC, PELI1,
CENPK, KRT71, ACTN1, SAMHD1, DGKD, ATP2A2, SAP18, WDR36, THRAP3, CCT4, RPL7, OPTN, VPS4A, CTR9, UBE2O, NIBAN3, CMYA5, TECPR1, CDPF1, ARHGAP45, SLC11A2, IRAG2, ARID1B, PRDX3, IARS1,
PRPF6, POSTN, TDRD15, GPX4, EZR, IER3, USP21, SPINT2, NDUFS1, CHD1, TFDP2, SSB, MLEC, TUBGCP3, ORAI3, GALNT11, ACTG2, EIF3H, ATP6V0E2, HNRNPH1, FAM133A, PALM3, FAM114A2, OVOL3, OAZ1,
ATL3, ATOSB, RPS6, RPS11, MTHFD1, EIF3I, CCND2, RPN2, EIF4B, HLTF, YWHAB, KRT222, GAR1, KIF20A, ARFGAP2, CHMP7, SORL1, KRT35, NME2, IPO8, ABCE1, NFKBIZ, NUP62, PLBD1, QARS1,
RAVER1, SPTBN1, THBS1, SNX10, TALDO1, PPP6R1, ACADVL, TSC22D3, FN3KRP, IMPDH2, NREP, GSTP1, ACOT1, HNRNPD, RPTOR, RAB11FIP1, AP3D1, LYL1, CDT1, SPECC1, SERPINA1, NFIL3, ARPC2, FN1, BTG1,
HMGB1, TENT4A, FADS2, GIT1, EIF3C, OGA, CD160, MX2, CYB5R3, LOXL3, KRT73, HMGB2, CHST15, SUSD6, PLCD3, SSRP1, THYN1, ENO1, EIF2S2, CLDN15, BLCAP, CA14, ILK, IRF8, TUBA3C,
HLA-A, CD69, RAP1A, PHRF1, PRCP, LIMCH1, STMN4, PDCD4, VRK1, HNRNPA3, SRP68, PPIAL4A, LOC112694756, IQGAP1, ESD, WDR35, GANAB, PML, CCNE1, FARSA, STAT2, LPO, CEP55, VPS8, TRAP1,
FAM8A1, COL16A1, TBCB, KRI1, BRD2, WNT3A, PSIP1, DCAF12, FHOD1, VPS33A, KIF5B, TMPO, PKN3, STRIP2, PRKAR1A, MAN2A2, DDX42, WASHC2A, SNX29, ANKRD35, EVI2A, SNRNP200, NUP88, PDIA3, BZW1,
EIF3CL, POLR2B, TMEM203, PRPF8, AQP3, NFS1, PRMT5, KLHL17, ADD2, TMEM71, MFAP3L, AK3, KTN1, CEP135, PTPN23, DDX50, GPR171, KCNG3, AGAP3, CCT2, RCC2, RPS9, SLC25A38, ACO2, GHR,
FRYL, PTK6, ILKAP, SIPA1, CD5, SPON2, RASGRP2, SDHA, KRT6A, RAD21L1, SEPTIN2, FCER1A, HDGFL3, DCTN2, ACSBG1, ATIC, NUP107, USP1, PIK3IP1, WDR44, DBR1, C4BPA, TRIB1, ATAD3B, KRT13,
PA2G4, WDR82, POTEG, BLNK, SYMPK, OAZ2, PSMA6, LDHD, TNFRSF14, ESPL1, RAG1, DENND1C, SLC43A1, STOML2, ARID1A, RAB25, MMD, TP53, MPHOSPH8, INAVA, SECTM1, RBM15B, ZYX, ATL1, UBA7,
RHOB, PCCA, ACSF2, FBF1, GLG1, SCAF11, GAK, SLC44A2, PACS2, PSMA3, HSP90AB1, TRIM8, PAPOLG, ANXA13, UCP2, PDIA4, NUCB2, MTSS1, PLEKHA2, SPATS2L, SGK1, PRKCB, UBE2T, BYSL, SEC16A,
SH2B3, CLEC14A, TWF1, USO1, KRT37, TTC7B, YIPF6, CAPNS1, GNL3, EFHD2, CPSF1, KCTD12, SMARCD2, FLG2, DCAF6, ZNF343, SERINC3, GPD2, DDX1, LDHA, PLIN4, HSD17B10, TPI1, RO60, IPO5,
MSN, H1-2, MUSTN1, SNX5, MCM3, RPS6KA4, COPS3, PRKAR1B, INPP5B, RGPD6, ITM2A, LARP1, EEF2, POLR1A, PCBP1, CCT6A, NDUFB2, TMEM14B, DAB2IP, TUBB4A, FBL, APRT, ARL4C, STRIP1, KLRG1,
SERF1A, ROCK2, KLRC3, REC114, STAT1, HNRNPLL, TRIB2, CAPN2, GSDME, XK, CS, NCOA4, WDR1, IL21R, LBHD1, NUDC, VCPIP1, IL10RA, ARPC3, HDGFL2, SLC50A1, MYH9, KRT23, PDHB, PPP1R7,
YWHAZ, SNW1, RSAD1, FIGNL1, DDX39B, GRIN2C, VDAC1, KRT75, ID2, KARS1, TUBB2A, RSRP1, DOK2, NUCB1, PTPRJ, CYP51A1, SCRN1, BMP6, USP14, NOTCH4, CYP26C1, TM2D3, PYGB, KRT24, DDX3X,
SLC25A36, G3BP1, AHNAK, UGGT1, STAB1, MYO1F, A1BG, NFKBIL1, TUBB8, HLA-B, RBMXL2, ESRRA, CSTF3, HSPH1, PPIC, CPSF3, AKAP13, SOD1, ZNHIT3, SF3B2, RGS1, SFTPA2, TUBB4B, TLNRD1, CMAS,
BCL2A1, KLC1, NAE1, NFE2L2, SFT2D1, PAGE1, NCF2, ILF2, NKG7, RNF187, NAB1, DCK, SF3A2
